Organism: Danio rerio
Source: FishEnrichr library GO Cellular Component 2018
Set type: genes annotated to a Gene Ontology cellular component

Genes (12):
dis3, dis3l, dis3l2, exosc2, exosc3, exosc4, exosc5, exosc6, exosc7, exosc8, exosc9, supv3l1

Set: cytoplasmic exosome (RNase complex) (GO:0000177)
